ectodermal dysplasia 14, hair/tooth type with or without hypohidrosis
Homo sapiens, GenCC gene-disease validity submissions

Identifier: MONDO:0032584

Genes (1):
- TSPEAR (thrombospondin type laminin G domain and EAR repeats): moderate (autosomal recessive, Ambry Genetics); strong (autosomal recessive, Labcorp Genetics (formerly Invitae)) PMID:27736875 PMID:30046887; strong (autosomal recessive, PanelApp Australia) PMID:27736875 PMID:30046887; strong (autosomal recessive, G2P) PMID:27736875 PMID:34042254; 1 more
